# GMEB2

Organism: Homo sapiens
Source: Harmonizome dataset JASPAR Predicted Human Transcription Factor Targets 2025
Set type: transcription factor
Association: target gene-transcription factor associations predicted using known transcription factor binding site motifs
Measurement: association by computational motif search

glucocorticoid modulatory element binding protein 2. This gene is a member of KDWK gene family. The product of this gene associates with GMEB1 protein, and the complex is essential for parvovirus DNA replication. Study of rat homolog implicates the role of this gene in modulation of transactivation by the glucocorticoid receptor bound to glucocorticoid response elements. This gene appears to use multiple polyadenylation sites. [provided by RefSeq, Jul 2008] (NCBI Entrez Gene Database, 26205)

Genes (190):
H4C15, H2AC11, MCM10, ISY1-RAB43, AMTN, RIMKLB, H3C7, KRR1, GTF2B, TGFBR1, ARHGAP5, AKAP17A, SORBS2, REL, HBP1, LAYN, CEP15, HNRNPH2, ISG15, ATP9B, MBTPS1, BMP2, PCDHA3, TEX11, TRIM74,
TM4SF4, PINX1, CCDC174, SULT4A1, CIRSR, SCRN3, PDE7B, ABCE1, H3C13, MAGOHB, ZNF268, ACOD1, TOPORS, SCPEP1, RBMY1D, NELL2, MTURN, ICE1, CDRT4, BRAF, LIAS, RPL9, BDNF, INSL6, POLG2,
SSB, VPS37B, KRTAP13-2, FAM114A2, MFAP3, TET2, NDUFV2, ENAM, RBBP8, STRIT1, LGR5, FOSB, RFX1, AASDH, SF3B6, FAM228B, NUGGC, HPR, H2BC9, AGR3, ATF6, MRPL37, BCAS2, DDX42, ZNF587,
TEX46, ORC5, PCDHB12, APELA, ECM2, CTDP1, CHCHD2, TOR1AIP2, CENPW, CDK11A, CDK11B, MINAR2, LIMS3, TRIM50, FKBP6, NT5M, TRIM4, PRRC2C, NFYC, PSME3IP1, RSPRY1, RBSN, ANKRD37, SCRN1, CD200R1,
ZFAND2A, SNAI2, STX19, ALS2, PDE7A, NAT8, GMNN, RAD23B, RBM18, CDX4, AGPAT1, GRAMD2B, AKR1E2, CCL25, HLA-DQB2, CHD8, EMC10, GARIN5A, DUSP11, LARP7, PRKG1, EMB, CLRN1, RNF7, ARG2,
NCBP1, TSTD2, CLSTN2, CHP2, BIRC2, ZNF548, SST, NEUROD6, ZC3HAV1, PSMD12, CDH19, SLC18A1, DENND2B, CD101, FCF1, AREL1, RPA4, DAB2, ZNF664, PARP4, PROCR, RPS3, RPS7, COA6, SCN7A,
PPP1R17, ANAPC10, ZCCHC17, UMPS, PCDHGA5, KARS1, CCDC77, LRRCC1, SACK1B, EEF2, RPL17-C18orf32, RIMBP2, DESI2, GSTCD, CSNK2B, NUP133, COMMD1, CCT4, LDHA, BUB1, AP1AR, CMSS1, RNFT1, OR4Q2, SRFBP1,
MAPKAPK5, OR4M2B, CTNNA3, H2AC19, MCEE, PIK3C2G, SLC25A33, TMEM234, PSMA3, ZPBP, ZFY, NXPE2, ID4, ZNF418, SPECC1L

Link: https://ncbi.nlm.nih.gov/gene/26205
